SPTAN1
Homo sapiens, Harmonizome dataset Pathway Commons Protein-Protein Interactions

spectrin, alpha, non-erythrocytic 1. Spectrins are a family of filamentous cytoskeletal proteins that function as essential scaffold proteins that stabilize the plasma membrane and organize intracellular organelles. Spectrins are composed of alpha and beta dimers that associate to form tetramers linked in a head-to-head arrangement. This gene encodes an alpha spectrin that is specifically expressed in nonerythrocytic cells. The encoded protein has been implicated in other cellular functions including DNA repair and cell cycle regulation. Mutations in this gene are the cause of early infantile epileptic encephalopathy-5. Alternate splicing results in multiple transcript variants.[provided by RefSeq, Sep 2010] (NCBI Entrez Gene Database, 6709)

Link: http://www.ncbi.nlm.nih.gov/gene/6709
Set type: interacting protein
Association: protein-protein associations from low-throughput or high-throughput protein-protein interaction data
Measurement: association by data aggregation

Genes (2183):
AAK1, AAMP, AARS1, ABAT, ABCC3, ABCD3, ABCF1, ABCF3, ABHD16A, ABI1, ABL1, ABLIM1, ABLIM3, ABO, ACAA1, ACACA, ACAD9, ACADM, ACADVL, ACAT1, ACBD5, ACER3, ACIN1, ACLY, ACO2,
ACOT8, ACOX1, ACP1, ACSL3, ACSL4, ACSL5, ACSS2, ACTA1, ACTA2, ACTB, ACTBL2, ACTC1, ACTG1, ACTG2, ACTL6A, ACTN1, ACTN4, ACTR1A, ACTR2, ACTR3, ADAP1, ADD1, ADD3, ADNP, AFDN,
AFG2A, AFG2B, AGL, AGO1, AGO2, AGO3, AGPS, AGR2, AGRN, AHCY, AHNAK, AHSA1, AIFM1, AIMP1, AIMP2, AIP, AKAP8, AKR7A2, AKT1, ALB, ALDH1B1, ALDH2, ALDH3A2, ALDH9A1, ALDOA,
ALDOC, ALKBH7, ALYREF, AMPD1, ANAPC1, ANAPC2, ANAPC7, ANK1, ANK2, ANKFY1, ANLN, ANP32A, ANP32B, ANPEP, ANXA1, ANXA11, ANXA2, ANXA4, ANXA6, ANXA7, AP1B1, AP2A1, AP2A2, AP2B1, AP2M1,
AP2S1, AP3B1, AP3B2, AP3D1, AP3S1, APBB1, APBB1IP, APEX1, API5, APLP1, APOB, APOBEC3B, APOL2, APP, APRT, AQR, ARAF, ARAP1, ARCN1, ARF1, ARF3, ARF4, ARF5, ARF6, ARFGEF2,
ARFIP1, ARG1, ARGLU1, ARHGAP1, ARHGAP17, ARHGAP21, ARHGAP8, ARHGDIB, ARHGEF1, ARHGEF10L, ARHGEF11, ARHGEF12, ARHGEF2, ARHGEF6, ARHGEF7, ARID1A, ARL1, ARL2, ARPC1A, ARPC2, ARPC3, ARPC4, ARPC5, ARPC5L, ARR3,
ARRB1, ARRB2, ARSB, ASAH1, ASNS, ASS1, ATAD3A, ATAD3B, ATG16L1, ATG3, ATG4A, ATG4B, ATG7, ATIC, ATM, ATP1A1, ATP1A2, ATP1B3, ATP2A2, ATP5F1A, ATP5F1B, ATP5F1C, ATP5MG, ATP5PO, ATP6V1A,
ATP6V1B2, ATP6V1C1, ATP6V1E1, ATP6V1G2, ATP6V1H, ATP9A, ATR, ATRX, AURKA, AURKB, AXIN1, AZGP1, AZI2, B3GAT3, BABAM1, BABAM2, BAG4, BAG6, BAZ1A, BCAP31, BCAS2, BCKDHA, BCL2L2-PABPN1, BCL7C, BCLAF1,
BEND5, BID, BLM, BMP2K, BOLA2, BPNT1, BRD2, BRD4, BRD7, BRD8, BRI3BP, BRIX1, BSN, BTAF1, BUB1, BUB1B, BUB3, BZW1, BZW2, C11ORF48, C11orf58, C18orf32, C1QBP, C8orf33, CAB39L,
CAD, CALCOCO2, CALD1, CALM1, CALML5, CALR, CAMK1D, CAMK2D, CAMK2G, CAMKK2, CAND1, CANX, CAPG, CAPN1, CAPN5, CAPNS1, CAPRIN1, CAPZA1, CAPZA2, CAPZB, CARD10, CARM1, CASP10, CASP3, CASP7,
CAT, CAVIN1, CAVIN3, CBL, CBLB, CBR1, CBR3, CBS, CBX3, CBX5, CCDC22, CCM2L, CCNB1, CCNT1, CCT2, CCT3, CCT4, CCT5, CCT6A, CCT7, CCT8, CD44, CD46, CD59, CD63,
CD81, CD9, CDC16, CDC20, CDC23, CDC27, CDC42, CDC42BPB, CDC5L, CDC73, CDCP1, CDH1, CDK1, CDK12, CDK13, CDK2, CDK3, CDK4, CDK5, CDK7, CDK9, CDKN2AIP, CDSN, CENPF, CEP57,
CEP63, CEP76, CES2, CFL1, CFL2, CHD1L, CHD3, CHD4, CHD7, CHD8, CHEK1, CHERP, CHLSN, CHMP2A, CHMP4B, CHTOP, CHUK, CIRBP, CIZ1, CKAP4, CKAP5, CKB, CLASP1, CLDN3, CLIC1,
CLINT1, CLNS1A, CLP1, CLPTM1L, CLTA, CLTB, CLTC, CLTCL1, CNDP2, CNGA3, CNN2, CNN3, CNOT1, CNOT10, CNOT12, CNOT3, CNOT9, COA6, COASY, COBLL1, COG1, COG4, COG6, COL8A1, COMMD5,
COPA, COPB1, COPB2, COPE, COPG1, COPG2, COPRS, COPS2, COPS3, COPS4, COPS5, COPS6, COPS7A, COPS7B, COPS8, COPZ1, CORO1B, CORO1C, COXFA4, CPA1, CPAP, CPNE1, CPNE3, CPSF1, CPSF2,
CPSF3, CPSF4, CPSF6, CPSF7, CPT1A, CRKL, CRYAB, CRYZ, CS, CSE1L, CSK, CSN2, CSNK1A1L, CSNK1E, CSNK2A1, CSNK2A2, CST4, CSTA, CSTB, CSTF3, CTNNA1, CTNNB1, CTNND1, CTPS1, CTSA,
CTSB, CTSD, CTTN, CUL1, CUL2, CUL3, CUL4A, CUL5, CUL9, CUTA, CWC15, CYFIP1, CYP2C8, CYP4Z2P, CYTH1, CYTH2, CYTH3, DAGLB, DAP3, DAPK3, DARS1, DAZAP1, DBN1, DBT, DCD,
DCPH1, DCTN1, DCTN2, DDB1, DDOST, DDR1, DDX1, DDX17, DDX18, DDX19A, DDX19B, DDX20, DDX21, DDX23, DDX24, DDX27, DDX39A, DDX39B, DDX3X, DDX41, DDX42, DDX46, DDX47, DDX5, DDX50,
DDX54, DDX6, DECR1, DEK, DENND3, DEPDC7, DES, DGAT2L7P, DGKE, DGKG, DGKZ, DHRS2, DHX15, DHX29, DHX30, DHX36, DHX57, DHX8, DHX9, DIAPH1, DIAPH3, DIDO1, DISC1, DKC1, DLAT,
DLD, DLST, DMAP1, DNAAF4, DNAAF5, DNAH1, DNAH2, DNAJA1, DNAJA2, DNAJB1, DNAJB11, DNAJC10, DNAJC13, DNAJC7, DNM1, DNM1L, DNM2, DOCK1, DOCK2, DOCK5, DOCK7, DOCK8, DOK1, DOK7, DPF2,
DRG1, DSC1, DSC2, DSG1, DSG4, DSP, DST, DSTN, DTD1, DTYMK, DUSP23, DUSP8, DUT, DYNC1H1, DYNC1I2, DYNC1LI1, DYNC1LI2, DYNLL1, EBNA1BP2, ECH1, ECPAS, ECT2, EDC4, EEA1, EEF1A1,
EEF1A2, EEF1B2, EEF1D, EEF1G, EEF2, EEFSEC, EFHD2, EFTUD2, EGFR, EHBP1L1, EHD1, EHD4, EHMT1, EIF2A, EIF2AK2, EIF2AK4, EIF2B4, EIF2D, EIF2S1, EIF2S2, EIF2S3, EIF3A, EIF3B, EIF3C, EIF3D,
EIF3E, EIF3F, EIF3G, EIF3H, EIF3I, EIF3L, EIF3M, EIF4A1, EIF4A2, EIF4A3, EIF4B, EIF4G1, EIF4G2, EIF4G3, EIF5A, EIF5A2, EIF5B, EIF6, ELAVL1, ELF2, ELMO1, ELP1, ELP6, EMD, EML4,
ENAH, ENO1, ENO2, EP400, EPB41, EPB41L1, EPB41L2, EPB41L3, EPB41L5, EPB42, EPCAM, EPDR1, EPPK1, EPRS1, EPS8L2, ERAL1, ERAP1, ERCC1, ERCC4, ERCC6L, ERG, ERH, ESR1, ESYT1, ETF1,
ETFA, ETHE1, ETV6, EVL, EWSR1, EXOC1, EXOC2, EXOC3, EXOC4, EXOC5, EXOC7, EXOSC1, EXOSC10, EXOSC2, EXOSC3, EXOSC4, EXOSC6, EXOSC9, EZR, F7, F8, FAF1, FAM120A, FAM91A1, FANCA,
FANCC, FANCD2, FANCF, FANCG, FANCI, FAR2, FASN, FAU, FBL, FBXO22, FBXO32, FCGBP, FCHO2, FCSK, FDFT1, FEN1, FER, FERMT1, FERMT2, FHOD1, FIG4, FIP1L1, FIS1, FKBP1A, FLCN,
FLG, FLG2, FLII, FLNA, FLNB, FLNC, FMR1, FNIP1, FNTA, FNTB, FOXK1, FOXK2, FSCN1, FTH1, FTO, FTSJ3, FUBP1, FUS, FYCO1, FYTTD1, G3BP1, G3BP2, G6PD, GABARAP, GABARAPL1,
GABARAPL2, GAK, GANAB, GAP43, GAPDH, GAR1, GARS1, GART, GATAD2A, GATAD2B, GBE1, GCN1, GDI1, GEMIN4, GEMIN5, GEMIN6, GET3, GET4, GFAP, GGH, GLA, GLMN, GLO1, GLYR1, GM2A,
GMDS, GMFB, GMPPA, GMPS, GNA14, GNAI2, GNAS, GNB1, GNB2, GNB3, GNB4, GNE, GNL2, GNL3, GNPAT, GOLGA2, GOLGB1, GOT1, GPA33, GPC4, GPC6, GPHN, GPI, GPN1, GPRC5A,
GPS2, GRB2, GRIA2, GRIN1, GRIN2A, GRIN2B, GRIN2D, GRK5, GRSF1, GRWD1, GSDME, GSK3A, GSK3B, GSN, GSPT1, GSTM1, GSTM3, GSTP1, GTF2I, GTF3C1, GTF3C2, GTF3C3, GTF3C4, GTF3C5, GTPBP1,
GTPBP4, GUCY2F, GULP1, GYG1, GYS1, H1-0, H1-1, H1-10, H1-2, H2AC19, H2AC21, H2AC4, H2AC7, H2AX, H2AZ2, H2BC13, H2BC17, H2BC21, H2BC7, H2BC9, H3-3A, H3-4, H3C2, H4C6, HACD3,
HADHA, HADHB, HAT1, HAUS7, HBS1L, HDAC1, HDAC2, HDAC6, HDHD5, HDLBP, HEBP1, HEBP2, HELLS, HERC2, HES1, HIC2, HIP1R, HIRA, HLA-A, HLA-B, HLA-H, HLTF, HMGB1, HNRNPA0, HNRNPA1,
HNRNPA1L2, HNRNPA2B1, HNRNPA3, HNRNPAB, HNRNPC, HNRNPCL1, HNRNPD, HNRNPDL, HNRNPF, HNRNPH1, HNRNPH2, HNRNPH3, HNRNPK, HNRNPL, HNRNPM, HNRNPR, HNRNPU, HNRNPUL1, HNRNPUL2, HP1BP3, HPRT1, HRAS, HRNR, HSD17B10, HSD17B3,
HSD17B4, HSDL2, HSP90AA1, HSP90AA2P, HSP90AB1, HSP90AB2P, HSP90B1, HSPA12A, HSPA1B, HSPA1L, HSPA4, HSPA4L, HSPA5, HSPA6, HSPA7, HSPA8, HSPA9, HSPB1, HSPD1, HSPE1, HSPH1, HTATSF1, HTR7, HTRA1, HUWE1,
HYOU1, IARS1, IARS2, IDH1, IDH2, IDS, IFIT5, IFRD1, IGF2BP1, IGF2BP2, IGF2BP3, IGHG2, IGHM, IGKC, IGKV1-5, IK, IKBKE, IL20RA, ILF2, ILF3, ILK, IMPDH2, INPP4B, INTS1, INTS12,
INTS13, INTS3, INTS6, INTS8, IPO4, IPO5, IPO7, IPO8, IPO9, IQCB1, IQGAP1, IQGAP2, IQGAP3, IQSEC1, IRGQ, IRS4, ITGA2, ITGA3, ITGA6, ITGAV, ITGB1, ITGB4, ITGB5, ITPK1, ITPR3,
IWS1, JUP, KANSL1, KARS1, KBTBD6, KCNAB1, KCNH2, KDM1A, KEAP1, KHDRBS1, KHSRP, KIF11, KIF21A, KIF26A, KIF27, KIF2C, KIF4A, KIF5A, KIF5B, KIFBP, KLB, KLC1, KLC4, KLHL12, KMT2D,
KMT5C, KNL1, KNTC1, KPNA1, KPNA2, KPNB1, KRAS, KRT1, KRT10, KRT13, KRT14, KRT15, KRT16, KRT17, KRT18, KRT19, KRT2, KRT24, KRT27, KRT3, KRT31, KRT33B, KRT35, KRT4, KRT5,
KRT6A, KRT6B, KRT6C, KRT7, KRT71, KRT73, KRT75, KRT76, KRT77, KRT78, KRT8, KRT80, KRT82, KRT85, KRT9, KTI12, KTN1, KYAT3, KYNU, LACTB, LAMA1, LAMB2, LAMP1, LANCL1, LAP3,
LARP1, LARP4, LARP4B, LARS1, LAS1L, LASP1, LBR, LDHA, LDHB, LDLRAP1, LENG9, LEO1, LETM2, LGALS3, LGALS3BP, LGALS4, LGALS7B, LGMN, LIMA1, LIMS1, LIN7A, LLGL1, LLGL2, LMNA, LMNB1,
LMO7, LPCAT2, LRP11, LRP1B, LRP4, LRPPRC, LRRC1, LRRC15, LRRC40, LRRC47, LRRC57, LRRC59, LRRFIP1, LRRFIP2, LRRK1, LRWD1, LSM2, LTN1, LTV1, LUC7L2, LUC7L3, LUZP1, LUZP2, LYAR, LYZ,
MACF1, MAD1L1, MAGED2, MAGEE2, MAGOH, MAP1A, MAP1B, MAP1LC3A, MAP1LC3B, MAP1S, MAP2K2, MAP2K3, MAP2K4, MAP2K6, MAP2K7, MAP3K1, MAP3K11, MAP3K14, MAP3K3, MAP3K5, MAP3K7, MAP4, MAP7, MAP7D1, MAPK1,
MAPK10, MAPK14, MAPK3, MAPK6, MAPK8, MAPK9, MAPRE1, MAPRE3, MARCKS, MARCKSL1, MARK1, MARK2, MARK3, MARK4, MARS1, MAT2A, MATR3, MBD3, MBP, MCAM, MCAT, MCCC2, MCM3, MCM5, MCM7,
MDH1, MDH2, MDM2, MDN1, MED12, MED12L, MED14, MED16, MED4, MELK, MET, METTL13, MFAP4, MIDEAS, MIF, MINPP1, MKI67, MLEC, MLH1, MLKL, MMP2, MOB1A, MOGS, MORF4L1, MORF4L2,
MOV10, MPP2, MPRIP, MRE11, MROH1, MRPS11, MRPS14, MRPS22, MRPS9, MSH2, MSH6, MSN, MTA2, MTA3, MTAP, MTDH, MTHFD1, MTHFD1L, MTPN, MTREX, MUC13, MUC2, MVB12A, MVP, MX1,
MYB, MYBBP1A, MYCBP2, MYG1, MYH1, MYH10, MYH11, MYH14, MYH9, MYL12A, MYL12B, MYL6, MYL6B, MYLK2, MYO15B, MYO18A, MYO1A, MYO1B, MYO1C, MYO1D, MYO1E, MYO1F, MYO3B, MYO6, MYOCD,
NAA10, NAA15, NACA, NACC1, NADSYN1, NANS, NAP1L1, NAP1L4, NAT10, NBN, NBR1, NCAPD2, NCAPG, NCAPH, NCBP1, NCF4, NCKAP1, NCOA5, NCOA7, NCOR1, NCOR2, NDC80, NDFIP2, NDRG1, NDUFS8,
NEDD4, NEDD8, NEFL, NEK1, NEK9, NELFB, NELFCD, NENF, NEXN, NF1, NFIC, NFKB1, NFKB2, NHERF1, NIBAN2, NIF3L1, NIP7, NIPBL, NIPSNAP1, NIPSNAP2, NKRF, NKTR, NME1, NME2, NOC3L,
NOLC1, NOM1, NONO, NOP10, NOP2, NOP56, NOP58, NPEPPS, NPM1, NQO2, NR2C2, NR2F2, NR2F6, NRAS, NRF1, NRG1, NSDHL, NSF, NSMAF, NSUN2, NSUN5, NT5C3B, NTPCR, NUAK1, NUCLEOLIN,
NUDC, NUDT1, NUDT16L1, NUDT21, NUDT4, NUF2, NUMA1, NUP107, NUP153, NUP155, NUP188, NUP210, NUP214, NUP37, NUP88, NUP93, NXF1, OAT, OFD1, OLA1, OPA1, ORC2, ORC3, OSBP, OTUB1,
OTUD4, OXSR1, P4HB, PABPC1, PABPC3, PABPC4, PABPN1, PACS1, PAICS, PAIP2, PAK1, PAK4, PAK5, PAN2, PARP1, PARP12, PARP4, PARVA, PARVB, PAWR, PAXIP1, PBRM1, PCBD1, PCBP1, PCBP2,
PCF11, PCK2, PCMT1, PCNA, PCNT, PDCD10, PDCD6, PDCD6IP, PDE4D, PDHB, PDIA3, PDIA4, PDIA6, PDLIM7, PDPK1, PDS5A, PDXK, PDZD8, PEBP1, PEF1, PELO, PELP1, PFKFB2, PFKFB3, PFKL,
PFKM, PFKP, PFN1, PFN2, PGAM1, PGAM2, PGAM5, PGK1, PGM2, PHACTR4, PHB1, PHB2, PHGDH, PHKA2, PHLDB1, PICALM, PIGK, PIGS, PIK3C2A, PIK3R4, PIM1, PIN4, PIP, PIP4K2C, PITPNB,
PKLR, PKM, PKN1, PKN2, PKP1, PKP3, PLA2G4A, PLAA, PLCB3, PLCD3, PLEC, PLEK2, PLEKHA5, PLIN3, PLK1, PLLP, PLOD1, PLOD3, PLPP2, PLRG1, PLS1, PLS3, PLXNB2, PMS2, PNN,
POF1B, POFUT2, POGZ, POLD1, POLE, POLR1A, POLR1B, POLR1C, POLR1E, POLR1F, POLR1G, POLR2A, POLR2E, POLR3D, POLR3E, POP1, POT1, POTEE, POTEKP, PPA1, PPFIA1, PPIA, PPIB, PPL, PPM1A,
PPM1B, PPM1D, PPP1CA, PPP1CB, PPP1CC, PPP1R12A, PPP1R9B, PPP2CA, PPP2R1A, PPP2R1B, PPP2R2A, PPP2R2B, PPP2R2D, PPP3CA, PPP3CB, PPP4R1, PPP5C, PPP6R3, PPT2, PRCC, PRDM12, PRDX1, PRDX2, PRDX3, PRDX4,
PRDX6, PRH2, PRKAA1, PRKAA2, PRKAB1, PRKAB2, PRKACA, PRKAG1, PRKAG2, PRKAR2A, PRKCA, PRKCB, PRKCD, PRKCI, PRKCSH, PRKCZ, PRKDC, PRMT1, PRMT5, PRP4K, PRPF19, PRPF3, PRPF31, PRPF38B, PRPF39,
PRPF4, PRPF40A, PRPF6, PRPF8, PRPH, PRPS2, PRRC1, PRRC2C, PRXL2A, PSAT1, PSIP1, PSMA2, PSMA4, PSMA5, PSMA6, PSMA7, PSMB1, PSMB2, PSMB4, PSMB5, PSMC1, PSMC2, PSMC3, PSMC4, PSMC5,
PSMC6, PSMD1, PSMD11, PSMD12, PSMD13, PSMD2, PSMD3, PSMD4, PSMD6, PSME3, PSPC1, PSTPIP2, PTBP1, PTBP2, PTBP3, PTCH2, PTER, PTGDS, PTGES2, PTGFRN, PTK2B, PTOV1, PTP4A2, PTPN11, PTPN9,
PTPRH, PTTG1IP, PUF60, PUM1, PUM2, PURA, PUS1, PWP1, PYGB, PYGL, QARS, QPCT, QPCTL, RAB10, RAB11A, RAB11B, RAB11FIP5, RAB12, RAB14, RAB15, RAB1A, RAB21, RAB33B, RAB39A, RAB3GAP2,
RAB5A, RAB5B, RAB5C, RAB6A, RAB7A, RAB8A, RABL2A, RABL6, RAC1, RAC2, RACGAP1, RACK1, RAD18, RAD21, RAD23B, RAD50, RAE1, RAI14, RALA, RALB, RALY, RAN, RANBP1, RANBP2, RANBP6,
RANBP9, RANGAP1, RAP2C, RAPGEFL1, RARS1, RASSF1, RASSF5, RAVER1, RBBP4, RBBP5, RBBP6, RBBP7, RBM10, RBM12B, RBM14, RBM15, RBM15B, RBM17, RBM22, RBM28, RBM3, RBM34, RBM39, RBM4, RBM45,
RBM4B, RBM7, RBMX, RBMXL2, RCBTB1, RCC2, RCN2, RCOR1, RDX, REPS1, RFC1, RFC2, RFC3, RFC4, RFC5, RFX1, RFX5, RGS3, RHEB, RHOB, RHOC, RHOG, RIF1, RIGI, RING1,
RIOK1, RIPK3, RNF130, RNF17, RNF2, RNF32-DT, RNMT, RNPS1, RO60, ROCK1, ROCK2, RPA1, RPA2, RPA3, RPF2, RPL10, RPL10A, RPL10L, RPL11, RPL12, RPL13, RPL13A, RPL14, RPL15, RPL17,
RPL18, RPL18A, RPL19, RPL21, RPL22, RPL23, RPL23A, RPL24, RPL26, RPL26L1, RPL27, RPL27A, RPL28, RPL3, RPL30, RPL31, RPL34, RPL35, RPL35A, RPL36, RPL36A, RPL36AL, RPL37A, RPL38, RPL4,
RPL5, RPL6, RPL7, RPL7A, RPL7L1, RPL8, RPLP0, RPLP1, RPLP2, RPN1, RPN2, RPRD1B, RPS10, RPS11, RPS12, RPS13, RPS14, RPS15A, RPS16, RPS17, RPS18, RPS19, RPS2, RPS20, RPS21,
RPS23, RPS24, RPS25, RPS26, RPS27, RPS28, RPS29, RPS3, RPS3A, RPS4X, RPS4Y1, RPS5, RPS6, RPS6KA1, RPS6KA3, RPS6KA4, RPS6KA6, RPS6KB2, RPS7, RPS8, RPS9, RPSA, RPTN, RRAS, RRBP1,
RRP1, RRP12, RRS1, RSL1D1, RSU1, RTCB, RTRAF, RUVBL1, RUVBL2, RXRB, S100A11, S100A16, S100A2, S100A6, S100A8, S100A9, SACK1H, SAFB, SAFB2, SAG, SAMHD1, SAR1A, SAR1B, SARNP, SARS1,
SARS2, SART1, SART3, SAV1, SCAF8, SCCPDH, SCIN, SCP2, SCRIB, SCYL2, SDC3, SDCBP, SDHA, SDHB, SEC22B, SEC23A, SEC23B, SEC24A, SEC24B, SEC24C, SEC31A, SEC31B, SEC61A1, SEH1L, SELENBP1,
SENP3, SEPTIN11, SEPTIN2, SEPTIN7, SEPTIN9, SERBP1, SERPINB1, SERPINB12, SERPINB13, SERPINB2, SERPINB3, SERPINB4, SERPINB6, SERPINF1, SERPINH1, SET, SETD3, SETX, SF3A1, SF3A2, SF3A3, SF3B1, SF3B2, SF3B3, SF3B4,
SFI1, SFN, SFPQ, SFXN1, SFXN3, SGPL1, SGTA, SH3GL2, SHANK1, SHANK3, SHC1, SHMT1, SHMT2, SHOC2, SHROOM3, SIK2, SIK3, SIN3A, SIRT7, SLC16A1, SLC1A5, SLC25A1, SLC25A11, SLC25A13, SLC25A23,
SLC25A24, SLC25A3, SLC25A4, SLC25A5, SLC25A6, SLC2A1, SLC2A14, SLC2A3, SLC3A2, SLC7A1, SLC8A1, SLC9A2, SLK, SMARCA2, SMARCA4, SMARCA5, SMARCAD1, SMARCB1, SMARCC1, SMARCC2, SMARCD1, SMARCE1, SMC1A, SMC2, SMC3,
SMC4, SMCHD1, SMG1, SMN2, SMU1, SMURF1, SNAPC4, SNAPIN, SND1, SNRNP200, SNRNP27, SNRNP40, SNRNP70, SNRPA, SNRPA1, SNRPB, SNRPB2, SNRPC, SNRPD1, SNRPD2, SNRPD3, SNRPE, SNRPF, SNRPG, SNUPN,
SNW1, SNX1, SNX12, SNX2, SNX5, SORBS1, SOS1, SPECC1, SPECC1L, SPEN, SPG7, SPIN1, SPIN3, SPINDOC, SPR, SPTB, SPTBN1, SPTBN2, SQOR, SQSTM1, SRC, SREK1, SRP14, SRP19, SRP54,
SRP68, SRP72, SRP9, SRPK1, SRPK2, SRPX, SRRM1, SRRM2, SRRT, SRSF1, SRSF10, SRSF11, SRSF2, SRSF3, SRSF4, SRSF5, SRSF6, SRSF7, SRSF9, SSB, SSBP1, SSR4, SSRP1, SSUH2, ST13P4,
STAB1, STAG1, STAG2, STAP2, STARD10, STAT1, STAT3, STAU1, STBD1, STIP1, STK10, STK24, STK3, STK33, STK38, STK4, STRAP, STRBP, STRIP1, STRN3, STX3, STX7, STXBP1, STXBP5, SUB1,
SUGT1, SUMO1, SUMO2, SUMO3, SUN2, SUPT16H, SUPV3L1, SURF4, SVIL, SYK, SYMPK, SYN1, SYNCRIP, SYNE1, SYNGR2, SYNPO, TAB1, TAB2, TAF10, TAF12, TAF15, TAF5L, TAF9, TAGLN, TAGLN2,
TALDO1, TANC1, TANC2, TANK, TAOK1, TAOK2, TARDBP, TBC1D15, TBC1D2B, TBC1D4, TBK1, TBKBP1, TBL1XR1, TBL2, TCOF1, TCP1, TECR, TEFM, TENM3, TERF1, TES, TEX10, TF, TFG, TFRC,
TGM1, TGM3, THAP1, THOC1, THOC2, THOC6, THRAP3, TIA1, TIAL1, TIMM44, TIMM50, TJP1, TKFC, TKT, TLN1, TLN2, TMC1, TMED10, TMED2, TMED9, TMEM109, TMEM160, TMEM33, TMOD2, TMOD3,
TMPO, TMSB4X, TMX1, TNFAIP2, TNIK, TNK1, TNK2, TNKS, TNPO1, TNPO2, TNRC6B, TOMM34, TOMM70, TOP1, TOP2A, TOP2B, TOX4, TP53BP1, TP53I3, TPD52, TPD52L2, TPI1, TPM1, TPM2, TPM3,
TPM4, TPR, TPRG1L, TPT1, TPX2, TRA2A, TRAP1, TRAPPC3, TRIM21, TRIM23, TRIM25, TRIM28, TRIM41, TRIM45, TRIP12, TRIP13, TRMT1L, TRPV4, TRRAP, TRUB1, TSG101, TSLIG3A, TSPAN8, TSR1, TSR2,
TSSC4, TTBK2, TTC39B, TTK, TTN, TUBA1A, TUBA1B, TUBA1C, TUBA3C, TUBA3E, TUBA4A, TUBA8, TUBB, TUBB1, TUBB2A, TUBB3, TUBB4A, TUBB4B, TUBB6, TUBG1, TUBGCP2, TUBGCP3, TUBGCP4, TUFM, TUT4,
TWF1, TXN, TXN2, U2AF1, U2AF2, U2SURP, UACA, UBA1, UBA5, UBA52, UBAP2L, UBASH3B, UBB, UBC, UBD, UBE2L3, UBE2M, UBE2N, UBE2O, UBE2Q1, UBE2S, UBL4A, UBN1, UBQLN1, UBQLN2,
UBR5, UBTF, UBXN1, UCHL1, UCHL5, UCK2, UGDH, ULK3, UMPS, UNC45A, UNC80, UNG, UPF1, UPF2, USO1, USP10, USP24, USP39, USP48, UTP3, UTRN, VAC14, VAMP8, VASP, VAV2,
VAV3, VCL, VCP, VDAC2, VGF, VIM, VPS33A, VPS33B, VPS35, VPS36, VPS45, VPS4B, VPS51, VRK1, VSIG8, VSNL1, VTA1, VTN, WAPL, WASF2, WASHC2C, WASHC3, WASHC4, WBP2, WBP4,
WDFY3, WDR1, WDR11, WDR18, WDR26, WDR33, WDR36, WDR45B, WDR48, WDR5, WDR62, WDR77, WEE1, WIZ, WNK1, WRNIP1, XPNPEP3, XPO1, XPO4, XPO5, XPO6, XPO7, XPOT, XRCC5, XRCC6,
XRN2, YAE1, YBEY, YBX1, YBX3, YEATS4, YES1, YLPM1, YTHDC2, YTHDF2, YWHAB, YWHAE, YWHAG, YWHAH, YWHAQ, YWHAZ, YY1, ZBTB1, ZBTB7C, ZC3H15, ZC3H4, ZC3HAV1L, ZC3HC1, ZCCHC8, ZER1,
ZNF207, ZNF326, ZNF510, ZNF638, ZNFX1, ZRANB2, ZW10, ZWILCH
